Organism: Mus musculus (genes given as human orthologs)
Source: Harmonizome dataset Allen Brain Atlas Adult Mouse Brain Tissue Gene Expression Profiles
Set type: tissue
Association: gene-tissue associations by differential expression of gene across tissues
Measurement: gene expression by in situ hybridization

High expression (407):
GHDC, TRIP13, SLCO1B3, OAZ3, MEX3C, PSTPIP1, MAP3K21, EPHA2, STAG3, ACTL9, LHFPL2, GTF2H4, PTPN11, NCAPG, GFRA4, CEMIP2, AMN, BPIFB3, IL9R, BTBD16, TSGA13, ZNF665, ADGRF5, SCG5, MYO15A,
KNTC1, IER3, CES5A, PRDM6, RNF220, ALK, C16orf96, LYPD6, PLIN1, B4GALT5, KLHL25, GGPS1, NSMCE2, C4orf51, HSF2BP, NME6, XYLT2, LCP2, LYPD6B, CBLN4, ARHGAP29, AOC3, PPIE, MECP2, INSC,
VWDE, WNT5B, SENP8, OR1J1, NUDT13, YWHAQ, DIO1, IRF6, SLFNL1, VAC14, STX5, LSM11, EPHA1, TXNRD1, CAVIN4, RPGR, IFT57, SHD, LRFN3, PRC1, BOD1L1, RCN3, BACE2, SNX29, NADK2,
RIPPLY2, CD44, FZD5, GABRA4, PLCB4, TPX2, DUSP12, KREMEN2, CLDND2, LRRD1, DIPK1C, OXNAD1, TEKTL1, WFDC1, C9orf152, OR52I2, PEX2, STX2, CD93, NECAP2, SLC22A2, PTGER3, ZNF423, PRAP1, CLEC14A,
SLC25A37, EML1, DPY19L2, SCUBE2, DDX20, FGF16, TIPARP, CTNNA2, GDPD5, SPATS1, SLITRK3, RBMS3, UCHL1, THAP7, STOML3, CDK1, OTOP3, TNNT1, CHST3, ADGRF1, EFNA4, GPR12, FAM110B, SCN2B, SLFN12L,
CENPP, TH, SCARF1, CTSW, GPR4, BTBD6, ZSCAN21, DUOX1, TTC19, ADAMTS15, RGS16, GALK2, SNAPC2, ZCCHC7, GDF11, SNAPC5, IRAG1, REEP2, GABRB2, CHRNB2, ZDHHC22, ABHD12B, DDX4, NELL1, CTRC,
ADARB1, SECISBP2L, YDJC, RCCD1, SLC29A1, FKBP10, CLCF1, AGFG1, SPTLC2, RTP1, AMOTL1, SURF6, DISP3, CGA, MLYCD, AXIN2, TDP1, ZDHHC12, GIP, LSS, MRGBP, NOTO, MED12L, HLF, SYTL3,
TAFA4, TBC1D25, PRKD1, NRIP2, RHOB, LCN8, IL5, ARSJ, SYT9, KDM3B, SYP, PDCD1, PLGRKT, TMEM45B, ZSCAN5B, RIBC1, CRYBG1, APOLD1, FEN1, PLEC, RRAD, PPP2CB, CHST2, IFNB1, IL1RAP,
TCF7L2, ARL14EP, TXK, DDHD2, CCNE1, CLIC6, TEX47, APOA1, DCBLD2, HSD17B1, KIRREL1, DIXDC1, VANGL1, ITGB2, ARL9, KLK10, OR4K2, SLC12A8, PDP1, BOK, UNKL, NLN, BUB1B, SORBS1, ARL5C,
AKAP13, YBEY, MRPL51, UNC45B, CNGA2, RAMP3, ZP2, MB21D2, SRPK3, TSPAN14, CSNK2A2, GJC1, VWCE, ZFAT, TTLL10, HES3, PLXNB3, OPN3, DNAI1, TUBD1, TAF1, MIEF2, ZBTB6, MRPS28, SLC28A1,
MICAL2, EPS15, RHBDL2, CNKSR3, ZNF22, SACK1C, UGT2A1, CTPS1, SASH1, DDX28, RAB37, SHISAL1, SLC7A13, CIMIP4, CHRNE, CCDC146, SLC35E2B, NTNG1, MYO5A, RECQL4, TUBB2A, THOC1, ITGAE, TRPM6, GRID2IP,
F13B, MEGF9, PRDX4, TACC3, P2RX7, TBC1D23, TOR1AIP2, SULT1C2, MAK, CBX1, TMEM258, SOCS6, RGR, ERCC8, TRIM17, ABRACL, ACOT13, MYH13, RNF138, SYNJ2, TSHB, ELF2, MBOAT1, RAP1GAP, NSMF,
PLCXD2, ZNF296, LOXL3, GJB4, ADAMTS19, FBXO9, MAU2, ANGPTL2, ELMO1, NT5DC3, RIMS3, FBXL17, CBLN2, ACKR3, AKR1E2, NT5E, LRTM2, SAMD5, UPK1A, LRTM1, GPR153, TLCD4, PHEX, PRSS57, PHAF1,
TBC1D14, IL15RA, PLEKHG1, KLRB1, AHR, PPARD, SLC36A4, PRKCD, LRRTM1, ZSWIM2, VASH2, EDIL3, TMEM273, CXorf65, PTPN3, WNT4, C1orf185, ZMAT4, NDC80, MRPS9, SYT8, MGST3, CNIH3, RABEPK, PPP2R5D,
CACHD1, BICDL2, NKAIN2, RNF112, AFAP1, PEMT, GGT7, RHCG, PCDHB12, ERO1B, ROBO1, PPARA, TANC1, TGM5, SEMA5B, JAM3, L1CAM, CLPTM1L, CDK5RAP2, KCNC2, CTNND1, C1orf174, SLC66A1, C18ORF21, SPAM1,
GPHA2, SLC6A16, OXR1, FZD2, TMEM163, AMTN, PLA2G1B, TRMT10C, INTS4, CACNA1C, SLITRK6, OR51B6, ENPP4, CLMN, WNT3A, SH3D19, COL15A1, BICDL1, EXTL3, TMEM150A, CACNB2, AMBP, SPOCK3, ARHGEF2, CDYL,
BUD23, EVA1B, BCOR, PMS1, TAGLN3, C1QTNF6, ARAP3

Low expression (287):
LRIT1 SPTB CYP24A1 LRRK2 PLPPR1 CFI AOX1 SLC67A2 C17orf67 AQR ALOX12B PRKAA2 EXPH5 LAYN FGF6 SIM1 FABP6 GATA4 DPP3 OR5I1 LGALS3 SPEF2 ZNF446 CCT6B ZBTB7C
MRPS18C SLC30A10 KERA GDF9 ASB11 SLC9B1 GAB2 CBLIF TADA2A ATL2 RABL3 ZNF474 CCRL2 ADH1C LCLAT1 TMCO4 RBP1 PPIL6 TLR8 TLE4 ADRA2C PSMD12 DNASE2 EPHX1 HPCAL1
ASTE1 ADGRA3 COMMD1 PRDX6 EIF4ENIF1 THBS2 GCA NDST3 AGFG2 RPL12 TIGD4 PRLHR TG SYT5 NFIB ACVR2A TMEM255B SH3TC1 TNIP3 RSPO2 MMD2 CCR8 SLC35D1 CEP192 BTG3
SNX5 ALPG NEURL1 USB1 CIMIP5 LGI4 TMEM185B GABRA2 ALDH16A1 AKR1B1 SOX6 NEK8 TERB2 DDAH2 SNTA1 FREM2 PDIA3 CCDC171 RBIS TST CCDC80 PLSCR1 H2BC10 EML5 PRR23A
PRSS22 SURF4 PPP2R1B TAAR6 CALML4 ADORA2A RBBP8 HYKK GLYCTK TRPV2 C12orf60 LEP ELF3 GCC2 TRPV1 HPS4 HTR5A ZBBX GBP7 KDM5C HPGD HYLS1 ARMH1 MYORG GUCY2D
SSBP3 TAS2R7 FBXW9 DHX29 ATP6V0A4 TTR TSN TEX22 SLC6A19 INHBC WFDC9 MCEMP1 PSMB6 SLC39A12 EPB41L1 PRSS38 MMP8 ST8SIA4 KLHDC7A SP110 ALDH4A1 GPAM RNF139 DTNA RNF41
NXN SLC15A3 TINAGL1 EPGN GNS OR4D5 ADAM11 SFRP1 CPA1 TAS2R46 HEATR3 ATF1 SPMIP8 YTHDF2 BMP2K MRGPRX3 OR4D6 C1GALT1 COX17 LAPTM4B C2orf69 IGFBP6 NFIL3 CHST15 HHAT
RAB7A PDLIM4 MAPK15 NUFIP2 COL4A6 PIGC TMEM178A BTK RBM47 ATP13A3 TIGD3 TP53RK SNX4 OXA1L CUL7 FASLG LIPH ATAD2 BOLL PALMD YBX2 DUSP18 AKR1C3 BLZF1 TRDN
KBTBD2 B3GALT1 RPS6KA2 CENPH PSPN CNRIP1 POLL ZDHHC13 GALNT7 CIMAP1C PADI1 SLC44A5 DKKL1 PARD3B RGSL1 NAGK ERCC6L CRISPLD1 TOR1A HS1BP3 CRTAM LSMEM1 HGS LIFR C20orf173
SEPTIN6 XKR7 SUOX TMTC1 CNR1 SLC7A1 TRPC6 ISLR PAFAH2 PPIL1 NDUFAF8 NAPA DENND3 PIEZO2 MMP11 ACRV1 PRDM16 MIOX NUBP2 CCDC182 SNX11 GMPPB PPEF2 FXYD1 B3GNT5
ZBTB10 GPR156 SEH1L CNTF CADM1 RNASE2 GPR87 CTDSPL APOB SUCLG2 CLDN6 BSPRY SLC35F6 ODAD4 RNF144B TAS2R40 BEND3 FBLIM1 SIPA1L1 SLC12A6 NUP93 IFNE MRPL24 TMEM109 TERB1
AEBP1 SALL3 GRPEL2 P2RY1 ERN1 CHCHD6 IL1RAPL2 HSPB6 ZDHHC21 TMEM190 GPC6 OTOR

Set: intermediate stratum of VTTh
